Set: MP:0001505 hunched posture
Species: Mus musculus
Database: Enrichr library MGI Mammalian Phenotype 2017
Set type: genes associated with a phenotype

Genes (79):
- Raf1 (Raf1 proto-oncogene, serine/threonine kinase)
- Slc17a6 (solute carrier family 17 (sodium-dependent inorganic phosphate cotransporter), member 6)
- Ctnnb1 (catenin beta 1)
- Slc25a12 (solute carrier family 25 (mitochondrial carrier, Aralar), member 12)
- Il2 (interleukin 2)
- Gorab (golgin, RAB6-interacting)
- Ache (acetylcholinesterase)
- Scn8a (sodium channel, voltage-gated, type VIII, alpha)
- Kat6a (K(lysine) acetyltransferase 6A)
- Drd2 (dopamine receptor D2)
- Foxp3 (forkhead box P3)
- Abcg5 (ATP binding cassette subfamily G member 5)
- Gabrg2 (gamma-aminobutyric acid type A receptor, subunit gamma 2)
- Lyz1 (lysozyme 1)
- Nlrp6 (NLR family, pyrin domain containing 6)
- Rb1 (RB transcriptional corepressor 1)
- Trak1 (trafficking protein, kinesin binding 1)
- Mycbp2 (MYC binding protein 2, E3 ubiquitin protein ligase)
- Btd (biotinidase)
- Nmnat2 (nicotinamide nucleotide adenylyltransferase 2)
- Lmna (lamin A)
- Cc2d1a (coiled-coil and C2 domain containing 1A)
- Dnm1 (dynamin 1)
- Zmpste24 (zinc metallopeptidase, STE24)
- Fzd4 (frizzled class receptor 4)
- Ptpn2 (protein tyrosine phosphatase, non-receptor type 2)
- Atp8a2 (ATPase, aminophospholipid transporter-like, class I, type 8A, member 2)
- Smpd1 (sphingomyelin phosphodiesterase 1, acid lysosomal)
- Cask (calcium/calmodulin dependent serine protein kinase)
- Stx11 (syntaxin 11)
- Bdnf (brain derived neurotrophic factor)
- Tpp1 (tripeptidyl peptidase I)
- Enpp1 (ectonucleotide pyrophosphatase/phosphodiesterase 1)
- Col5a2 (collagen, type V, alpha 2)
- Relb (Relb proto-oncogene, NFKB subunit)
- Ndufs4 (NADH:ubiquinone oxidoreductase core subunit S4)
- Htr2c (5-hydroxytryptamine (serotonin) receptor 2C)
- Pbx1 (pre B cell leukemia homeobox 1)
- Timp3 (tissue inhibitor of metalloproteinase 3)
- Eif2ak3 (eukaryotic translation initiation factor 2 alpha kinase 3)
- Ntf3 (neurotrophin 3)
- Mybl1 (Myb proto-oncogene like 1)
- Vipr1 (vasoactive intestinal peptide receptor 1)
- Slc7a10 (solute carrier family 7 (cationic amino acid transporter, y+ system), member 10)
- Psip1 (PC4 and SFRS1 interacting protein 1)
- Slc32a1 (solute carrier family 32 (GABA vesicular transporter), member 1)
- Slc17a7 (solute carrier family 17 (sodium-dependent inorganic phosphate cotransporter), member 7)
- Maoa (monoamine oxidase A)
- Drd1 (dopamine receptor D1)
- Gabra1 (gamma-aminobutyric acid type A receptor subunit alpha 1)
- Opa3 (optic atrophy 3)
- Tk1 (thymidine kinase 1)
- Bcs1l (BCS1 homolog, ubiquinol-cytochrome c reductase complex chaperone)
- Fbn1 (fibrillin 1)
- Apc (APC, WNT signaling pathway regulator)
- Rab27a (RAB27A, member RAS oncogene family)
- Kmt2a (lysine (K)-specific methyltransferase 2A)
- Ilk (integrin linked kinase)
- Cyld (CYLD lysine 63 deubiquitinase)
- Fshr (follicle stimulating hormone receptor)
- Kat2a (K(lysine) acetyltransferase 2A)
- Hoxa4 (homeobox A4)
- PCDHG
- Tor1a (torsin family 1, member A (torsin A))
- Nfkb2 (nuclear factor of kappa light polypeptide gene enhancer in B cells 2, p49/p100)
- Npr3 (natriuretic peptide receptor 3)
- Mcm2 (minichromosome maintenance complex component 2)
- Chordc1 (cysteine and histidine rich domain containing 1)
- Mcoln1 (mucolipin 1)
- Kcnn2 (potassium intermediate/small conductance calcium-activated channel, subfamily N, member 2)
- Ebf2 (early B cell factor 2)
- B4gat1 (beta-1,4-glucuronyltransferase 1)
- Grm1 (glutamate receptor, metabotropic 1)
- Atp7a (ATPase, copper transporting, alpha polypeptide)
- Lrp4 (low density lipoprotein receptor-related protein 4)
- Fcgr2b (Fc receptor, IgG, low affinity IIb)
- Aprt (adenine phosphoribosyl transferase)
- Scd1 (stearoyl-Coenzyme A desaturase 1)
- Foxa2 (forkhead box A2)
